Organism: Homo sapiens
Source: Orphanet rare diseases and associated genes

Associated genes (2):
- MACROH2A1 (macroH2A.1 histone): disease-causing germline mutation(s), PMID:30711920
- PITX1 (paired like homeodomain 1): disease-causing germline mutation(s), PMID:23022097

Disease: Brachydactyly-elbow wrist dysplasia syndrome
Brachydactyly-elbow wrist dysplasia syndrome is a rare, genetic bone development disorder characterized by dysplasia of all the bony components of the elbow joint, abnormally shaped carpal bones, wrist joint radial deviation and brachydactyly. Patients typically present with slight flexion at the elbow joints (with impossibilty to perform active extension) and usually associate a limited range of motion of the elbow, wrist and finger articulations. Camptodactyly and syndactyly have also been reported.
Identifier: ORPHA:1275
Parent terms: is a Dysostosis with brachydactyly without extraskeletal manifestations; is a Syndrome with synostosis or other joint formation defect
